# Intracerebral Hemorrhage

Organism: Homo sapiens
Source: miEAA, HMDD precursor

microRNAs (9):
hsa-mir-362, hsa-mir-590, hsa-mir-155, hsa-mir-126, hsa-mir-26a-2, hsa-mir-27a, hsa-mir-298, hsa-mir-132, hsa-mir-26a-1
